# G84452RH

Organism: Homo sapiens
Source: Harmonizome dataset GlyGen Glycosylated Proteins
Set type: glycan
Association: protein-ligand (chemical) associations curated from protein association studies
Measurement: association by literature curation

Genes (386):
SPARC, ADAMDEC1, CDH23, FST, SFRP4, BPIFB1, FUCA1, PTGDS, ECM1, LDLR, FGFR1, LAMA2, KLK3, IGHA1, ADAMTSL4, AEBP1, ADGRE5, IGHG4, MASP1, SULF1, IL6ST, IFNA14, VCAN, IGHG1, TUBE1,
ITGA1, THSD4, ANGPTL4, FOLR1, BMP1, COL6A2, CD276, PROM2, IGHG2, BTD, DCN, CD4, MGAM, FZD4, LAMP1, ITGA6, ENPP1, SMO, SIGLEC8, SERPINA6, MUC5B, CD44, CFI, SELP, LAMP2,
MPO, ADAM15, ALCAM, SORCS2, BTN1A1, MXRA5, FLT1, MRC1, QSOX1, HSPG2, NAGLU, PLAU, ADAMTS12, ITGB1, PTPRK, AGT, C5, STC2, PTPRM, ASGR2, STAB1, ATP1B3, MATN4, ERAP2, ALPL,
VNN1, NID2, CLCA2, C1R, IGFBP3, ENTPD2, IGHM, SLC3A2, SERPINC1, CFH, GBA1, PTPRJ, FSTL1, SERPINI1, ORM2, PAEP, TGFB3, EPHB3, COL6A3, THBS1, MFAP5, TMPRSS2, TPSAB1, CD36, PODXL,
SCARB2, L1CAM, HLA-DRB3, FCGBP, CALB1, COL5A2, LAMC2, F3, FGFR4, ESAM, CHRDL2, APOD, COL14A1, PRELP, C4B, CTSD, FBLN2, COL12A1, LOX, CD74, PROM1, GPNMB, PLXDC2, OLFM1, AFP,
APOH, CDHR5, NELL1, JCHAIN, IGSF8, CPXM2, ECM2, LOXL2, SERPINF1, SOD3, OLFM4, NAGA, IGHE, CPD, CSN1S1, OLFM2, EPHB4, DSC2, CPXM1, PLG, C4A, LRG1, LUM, A2M, MARCO,
PLXNB2, SERPING1, COMP, SIL1, CNDP1, HAPLN1, ITGA5, GNPTAB, NOTCH2, LGALS3BP, SELENOP, EPO, AZGP1, VPS13A, CD14, NFASC, ICAM2, PXDN, CEACAM1, HEG1, PCDH9, GGH, LPA, GAA, APLP2,
TYRO3, ADGRG6, FBLN1, HYOU1, MFGE8, ISLR, PEAK1, LRP1, CALU, SORL1, PIK3IP1, THBS2, DDX11, CSF1R, SORT1, F5, JUP, PTPRF, TENM2, LTBP2, CDCP1, ECE1, FETUB, VASN, LCN2,
F10, TINAGL1, PTGFRN, TIMP1, PLTP, BCHE, MAP10, MSLN, SEMA3G, TM9SF3, WFDC2, LAMA5, KLK6, SELL, PROCR, SEMA4D, IGHD, F8, ITGB6, VWF, HGFAC, PDGFRL, C1QA, LAMC1, NAV2,
CD109, AOC3, CD68, CD40LG, ITGB2, EPCAM, PTK7, AGRN, CDH5, SERPINE1, OLFML1, SERPINA3, PTPRG, IL33R, P2RX4, MMRN2, FBLN7, ITIH1, FN1, NBL1, G6PC1, ATRN, DNAH11, KNG1, IGHG3,
COL6A1, CTSB, ORM1, SERPINA1, NECTIN4, ADGRE2, MMP1, EMILIN1, C1RL, EPB41L3, BTF3P11, LCP1, CNTN4, C9, LAMA4, EFNA3, EFEMP2, BST1, FBLN5, LRP2, CFB, TSPAN3, CPB2, CTSC, HLA-DPA1,
CNNM4, CAT, GGT1, COL5A3, FMOD, TLR2, LTBP1, ANPEP, F12, ITIH4, OLFML3, KNSTRN, NRG1, BUB1B, CP, APOB, DSG2, EGFR, TNFSF13, OGN, ACAN, FGL2, BGN, ADAMTS13, CD34,
CD59, F11, DPP4, CD163, TNFRSF21, TFRC, PIGR, MFAP4, ITGA2, NAALADL2, CLU, SERPINA10, EHHADH, SLC6A14, CRHBP, CCDC80, PSAP, SIRPA, ITIH3, HPX, OSMR, HP, CA6, CFHR1, ACE2,
ADAM8, LTF, AXL, PRSS23, IGHA2, ENPEP, MRC2, MPZL1, PLOD1, ASPN, CD55, VTN, MERTK, PTPRC, CACNA2D1, LAIR1, CEL, CD46, SOSTDC1, SIGLEC5, MAST1, IGF2R, LARP6, TNC, SIRPB1,
NCR3LG1, FCGRT, BACE1, ROBO4, LAMA1, FAM20C, ANGPTL2, FGB, PIP, THY1, PLAT, FBN1, THBS3, AHSG, LAMB1, TRPC6, SIGLEC7, CILP, C6, F2, PODN, TGOLN2, THPO, POSTN, LEPR,
TACSTD2, FGG, GAPDH, SBSPON, UMOD, SEMA6A, ENPP2, COL6A6, GLG1, PPT1, C1S

Link: https://glygen.org/glycan/G84452RH
